Structure: germarium region 3
Species: Drosophila melanogaster
Database: Alliance of Genome Resources curated wild-type expression
Description: Posterior region of the germarium. It is where stage 1 egg chambers are found, before they separate from the germarium.
Identifier: FBbt:00004872
Parent terms: is a portion of tissue; is a female-specific anatomical entity; part of germarium

Genes expressed here (35):
- aPKC (atypical protein kinase C): (oogenesis, immunohistochemistry) PMID:19962374
- arm (armadillo): (oogenesis, immunohistochemistry) PMID:19962374
- BicC (Bicaudal C): (adult stage, northern) PMID:7538070; (oogenesis, northern) PMID:7538070
- BicD (Bicaudal D): (oogenesis, transcript expression) PMID:1959135; (adult stage, transcript expression) PMID:1959135; 2 more
- capu (cappuccino): (oogenesis, northern) PMID:7590229
- cup (cup): (adult stage, northern) PMID:9118812; (adult stage, immunohistochemistry) PMID:19101615; 1 more
- CycE (Cyclin E): (oogenesis, immunohistochemistry) PMID:19211840
- da (daughterless): (oogenesis, immunohistochemistry) PMID:8149916
- dany (distal antenna-young): (oogenesis, in situ reporter) PMID:27288507
- Delta (delta): (adult stage, immunohistochemistry) PMID:8462854; (oogenesis, immunohistochemistry) PMID:8462854
- egl (egalitarian): (oogenesis, immunohistochemistry) PMID:12225669
- fng (fringe): (adult stage, in situ reporter) PMID:11493544; (oogenesis stage S1, in situ reporter) PMID:11493544
- Hsp83 (Heat shock protein 83): (adult stage, immunohistochemistry) PMID:19101615
- hts (hu li tai shao): (adult stage, immunohistochemistry) PMID:7925006; (oogenesis, immunohistochemistry) PMID:7925006
- if (inflated): (oogenesis, immunohistochemistry) PMID:18725542
- kel (kelch): (adult stage, immunohistochemistry) PMID:7925006; (oogenesis, immunohistochemistry) PMID:7925006
- LanA (Laminin A): (oogenesis, immunohistochemistry) PMID:18725542
- mei-W68 (meiotic W68): (adult stage, northern) PMID:9744869
- mew (multiple edematous wings): (oogenesis, immunohistochemistry) PMID:18725542
- mys (myospheroid): (oogenesis, immunohistochemistry) PMID:18725542
- N (Notch): (adult stage, immunohistochemistry) PMID:17276344; (adult stage, immunohistochemistry) PMID:8462854; 2 more
- nanos (nanos): (adult stage, in situ reporter) PMID:22645327; (oogenesis, in situ reporter) PMID:22645327
- par-6 (par-6): (oogenesis, immunohistochemistry) PMID:19962374
- Pdi (Protein disulfide isomerase): (oogenesis, in situ reporter) PMID:17327273; (adult stage, in situ reporter) PMID:17327273
- Psa (Puromycin sensitive aminopeptidase): (adult stage, immunohistochemistry) PMID:11819115
- RNaseZ (Ribonuclease Z): (oogenesis, in situ reporter) PMID:23867108; (adult stage, in situ reporter) PMID:23867108
- shg (shotgun): (oogenesis, immunohistochemistry) PMID:19962374
- shu (shutdown): (adult stage, RNA in situ) PMID:10978289; (oogenesis, RNA in situ) PMID:10978289
- Snr1 (Snf5-related 1): (third instar larval stage, immunohistochemistry) PMID:12645932
- spoon (spoonbill): (oogenesis, immunohistochemistry) PMID:21983075
- stwl (stonewall): (adult stage, immunohistochemistry) PMID:8631271; (oogenesis, immunohistochemistry) PMID:8631271
- su(Hw) (suppressor of Hairy wing): (oogenesis, immunohistochemistry) PMID:21651900
- Sxl (Sex lethal): (oogenesis, immunohistochemistry) PMID:17276344; (adult stage, immunohistochemistry) PMID:17276344
- Syx1A (Syntaxin 1A): (oogenesis, immunohistochemistry) PMID:8978057; (adult stage, immunohistochemistry) PMID:8978057
- tos (tosca): (oogenesis, northern) PMID:8812111; (adult stage, northern) PMID:8812111
